# EARP complex

Organism: Mus musculus
Source: Gene Ontology annotations
Aspect: cellular component
Evidence codes: IBA biological aspect of ancestor; IEA electronic annotation; ISO sequence orthology; ISS sequence or structural similarity

A quatrefoil tethering complex required for endocytic recycling.

Genes annotated directly (5):
- Vps51 (VPS51 GARP complex subunit): part of, ISS; IBA; IEA; ISO; 1 more
- Vps53 (VPS53 GARP complex subunit): part of, ISS; IEA; ISO; ISO PMID:25799061
- Vps50 (VPS50 EARP/GARPII complex subunit): part of, IEA; ISS; IBA; ISO
- Eipr1 (EARP complex and GARP complex interacting protein 1): colocalizes with, ISS; IEA; ISO
- Vps52 (VPS52 GARP complex subunit): part of, ISS; IEA; ISO; ISO PMID:25799061

Identifier: GO:1990745
Parent terms: is a protein-containing complex; part of recycling endosome
